Organism: Xenopus tropicalis
Source: Gene Ontology annotations
Aspect: biological process
Evidence codes: IEA electronic annotation

Genes annotated directly (3):
- evl (Enah/Vasp-like): acts upstream of or within, IEA
- fchsd1 (FCH and double SH3 domains 1): acts upstream of or within, IEA
- fchsd2 (FCH and double SH3 domains 2): acts upstream of or within, IEA

Further genes annotated to more specific terms (41):
ankrd53, arhgef10, arhgef10l, baiap2, baiap2l1, baiap2l2, cdc42ep1, cdc42ep2, cdc42ep3, cdc42ep4, cdc42ep5, clip1, cracd, drg1, fhod1, fhod3, limch1, limk1, LOC100485322, LOC101730247, LOC733735, mtss1, nck1, nck2, obscn,
pfn1, pfn2, ppm1e, ppm1f, slain1, slain2, spast, synpo, synpo2, synpo2l, ttn, vasp, wasf1, wasf2, wasf3, XB5822256

GO term: positive regulation of supramolecular fiber organization
Any process that activates or increases the frequency, rate or extent of supramolecular fiber organization.
Identifier: GO:1902905
Parent terms: is a positive regulation of cellular component organization; is a regulation of supramolecular fiber organization
Regulates: positively regulates supramolecular fiber organization
Child terms with annotated genes: positive regulation of actin filament depolymerization (1); positive regulation of actin filament polymerization (16); positive regulation of microtubule polymerization (5); positive regulation of microtubule depolymerization (1); positive regulation of actin filament bundle assembly (15); positive regulation of actin nucleation (3); positive regulation of sarcomere organization (2)
